B-cell-activating factor (TNFSF13B)
Therapeutic Target Database, successful target

Gene: TNFSF13B
Synonyms: ZTNF4; UNQ401/PRO738; Tumor necrosis factor ligand superfamily member 13B; TNFSF20; TNF-and APOL-related leukocyte expressed ligand 1; TNF- and APOL-related leukocyte expressed ligand 1; TALL1; TALL-1; Dendritic cell-derived TNF-like molecule; CD257; BLyS; BAFF; B lymphocyte stimulator; B cell-activating factor
Class: Cytokine: tumor necrosis factor
Function: TNFSF13/APRIL binds to the same 2 receptors. Together, they form a 2 ligands -2 receptors pathway involved in the stimulation of B- and T-cell function and the regulation of humoral immunity. A third B-cell specific BAFF-receptor (BAFFR/BR3) promotes the survival of mature B-cells and the B-cell response. Cytokine that binds to TNFRSF13B/TACI and TNFRSF17/BCMA.

Drugs by highest clinical status
Approved: Belimumab
Phase 3: Blisibimod (inhibitor); Tabalumab (modulator)
Phase 2: AMG 570
Discontinued in Phase 2: BR3-Fc (inhibitor)
Discontinued in Phase 1: LymphoRad-131 (modulator)
Investigative: Receptor-Fc fusion proteins; 1,4-Diethylene Dioxide (inhibitor)
